regulation of monoatomic cation transmembrane transport
Xenopus tropicalis, Gene Ontology annotations

Any process that modulates the frequency, rate or extent of cation transmembrane transport.

Identifier: GO:1904062
Parent terms: is a regulation of monoatomic ion transmembrane transport
Regulates: regulates monoatomic cation transmembrane transport
Child terms with annotated genes: regulation of potassium ion transmembrane transport (17); regulation of sodium ion transmembrane transport (4); regulation of copper ion transmembrane transport (1); regulation of calcium ion transmembrane transport (14); negative regulation of cation transmembrane transport (3); positive regulation of cation transmembrane transport (12)
Aspect: biological process
Evidence codes: IEA electronic annotation

Genes annotated directly (1):
- wnk3 (WNK lysine deficient protein kinase 3): acts upstream of or within, IEA

Further genes annotated to more specific terms (38):
dpp10, wnk1, kcnab3, stac3, commd1, wnk4, kcnrg, kcnip1, kcnab2, LOC100493708, kcnk16, tesc, fxyd1, kcnab1, kcnip4, npsr1, cacng1, tmem38b, fmr1, tmem38a, aplnr, kcns1, kcnip2, cacng6, trdn,
wnk2, slc31a2, fkbp1a, akap6, fkbp1b, casq1, dpp6, casq2, fxyd6, stac2, kcnip3, stac, kcns2
